Relations of Homo sapiens ZNF563 in curated interaction databases, through Pathway Commons

ZNF563 interacts with ERBIN (IntAct/BioGRID) [PMID 28514442, 33961781]; HERC1 (IntAct/BioGRID) [PMID 28514442]; KRTAP10-6 (IntAct/BioGRID) [PMID 32296183]; LRP1B (IntAct/BioGRID) [PMID 28514442, 33961781]; LRP4 (IntAct/BioGRID) [PMID 28514442, 33961781]; LTBP4 (IntAct/BioGRID) [PMID 28514442, 33961781]; SCRIB (IntAct) [PMID 24550280]; SHCBP1 (IntAct/BioGRID) [PMID 28514442, 33961781]; SORL1 (IntAct/BioGRID) [PMID 28514442, 33961781]; UBE2O (IntAct/BioGRID) [PMID 28514442, 33961781].